# Hyaline Membrane Disease

Organism: Homo sapiens
Source: Harmonizome dataset DisGeNET Gene-Disease Associations
Set type: disease
Association: gene-disease associations curated from genetic association studies
Measurement: genetic association by data aggregation from genome-wide association and other genetic association studies

Genes (15):
- ABCA3 (ATP binding cassette subfamily A member 3)
- AHR (aryl hydrocarbon receptor)
- APCS (amyloid P component, serum)
- CXCL8 (C-X-C motif chemokine ligand 8)
- EPAS1 (endothelial PAS domain protein 1)
- ICAM1 (intercellular adhesion molecule 1)
- IL10 (interleukin 10)
- NDST1 (N-deacetylase and N-sulfotransferase 1)
- NFKB1 (nuclear factor kappa B subunit 1)
- SFTPA1 (surfactant protein A1)
- SFTPB (surfactant protein B)
- SFTPC (surfactant protein C)
- SFTPD (surfactant protein D)
- SH2D1A (SH2 domain containing 1A)
- VEGFA (vascular endothelial growth factor A)

Link: https://www.disgenet.org/browser/0/1/0/C0020192
